Transcription factor: ZBTB6 (zinc finger and BTB domain containing 6)
Species: Homo sapiens
Database: ChEA3 tissue library, upper GI
Content: genes co-expressed with the factor in samples of this tissue

Co-expressed genes (300):
YBEY, EIF4A2P3, RP11-403N16.5, GNAQP1, RPL17P20, AC011742.3, SNRPGP14, AC000374.1, RP13-685P2.7, CT45A5, CT45A10, MTND4P32, PSTK, SPMIP8, CH17-13I23.1, CYP2R1, RAP1GDS1, RP11-369K16.1, NXF2, FAN1, OOEP, RPL31P49, PORCN, STXBP5L, RPUSD2,
FAM131B, NPM1P43, RP3-403A15.5, FTH1P3, IL17RD, MSX2, FRMD8P1, MCRS1, RP4-612B15.2, CDK15, MVB12A, RP11-757C15.4, RP11-468N14.11, C9orf43, LURAP1, FAM76A, CTD-2061E19.1, MAGOH, TCEA1P2, ECEL1P1, TASOR2, NRIP3, ANKRD36BP1, KRT8P51, RP11-558O12.1,
ZNF132, IL17B, SCFD1, ZNF416, PHB1P18, RP11-390F4.2, RP11-629B11.4, RAB6C-AS1, SUMO1P4, DDX31, CTC-559E9.2, RP5-824H1.1, RP11-234B24.5, RP11-391L3.5, AC013404.1, MT3, RPS23P7, SMIM11, NOL8, NXF2B, RP11-1012A1.4, ENPP7P10, C11orf52, CCDC43, CCDC85B,
CCDC22, FAM169A, ACSS3, PGAM1P5, LMX1B, RP11-112N19.2, RPS4XP13, RP11-462L8.2, ADGRG7, NUAK2, RP11-159H22.1, MSANTD2, COL24A1, MAPK12, GFPT1, RP11-417J1.3, SIK1, RP11-95P9.1, TOP3A, DERL3, EFNB3, EGFEM1P, RP11-613F7.1, OR6K1P, RESF1,
RP11-6L6.2, PPP1R14B, AC092881.1, WDR13, GAS1, KIAA0930, ATAD2B, RP11-611L7.2, LXN, RPS4XP10, DIP2B, ATP6V0D1, RP11-261C10.7, DLX5, LRRC38, CTD-3145H4.1, XYLB, AC138517.4, TMEM42, S100A1, PPM1J, ZNF221, PSMD8, RPSAP13, SPDYE11,
RC3H1, SPDYE9, RPL10AP1, F7, TMEM178B, ST13P6, TMEM102, KCNN1, ZNF618, TNK2, RP11-161H23.8, ACOX3, INTS9, AP000866.1, HSPD1P1, CCDC32, KRABD2, CTD-3092A11.3, TLE6, GIMAP4, PTMAP8, ZNF559-ZNF177, COPS2, TBPL2, TCP1,
CPHL1P, ZNF346, CMPK2, SUV39H2, TMEM126B, FGF1, HSPA1A, AC110926.4, VWCE, FOS, GP1BB, RGS7, RP11-299J3.6, SPIN2A, CD40, BRME1, H3P36, GALNT7, SOST, COA5, LARP4P, SRGAP2D, NFATC1, RPL7P33, TLX2,
PPP1R14BP3, IGDCC3, THEM4, UGP2, RPS18P13, CBX4, RGS10, ZKSCAN8, FAM32A, CBX8, TBKBP1, SNX7, SBDS, CCDC85A, PLXDC2, TMEM52, LAG3, TAF1L, AC105402.3, ATF2, AC097713.5, RP1-89D4.1, RP11-307E17.11, RPL32P34, PRRX2,
SUCLG2P2, CCDC81, RP11-12A20.6, ZNF24, SLC22A11, CTB-159G17.3, ST7L, BTRC, SOCS6, TMEM242, RP11-259P15.1, GPC4, LRRC3, DNTTIP1, COMTD1, CR392000.1, CHST3, PBOV1, CNGA3, PMS2P3, PMS1, BRMS1, RP11-389O22.4, RP11-58K22.2, BEND4,
TMEM97, ZNF449, WDR5B, DEPDC5, RPL7P12, RP11-846F4.6, PGGT1B, GAB1, ZNF724, STC2, RAB20, ZNF815P, CTPS1, THSD1, TIMCC, ABCG5, OFCC1, ANAPC10P1, RPL11P5, FBXL5, GASK1B, OVOS2P, HOXC4, DCAF4L1, RPL35A,
RUNDC1, TMEM213, STAG3L2, PEX14, OR1AB1P, DESI1, TMEM185B, CLMN, RP11-428G5.7, GAPDHP66, RP11-592N21.1, HPCA, EPHA4, UBE2M, MDGA1, ZNF484, RP1-309K20.6, TCERG1L, ZSCAN23, AC110615.1, PRSS37, POLR3E, GOLPH3L, NFKBIB, KRABD1,
TNRC6C, GFM2, GATAD2B, GDAP1L1, SPCS2, WHAMMP2, RPL4P6, SFMBT2, CUL4B, DOK5, RP11-1109M24.14, DENND6B, RP11-25H11.1, RPS24P8, MTIF3, ITPRIP, PPP1R8, FBXO5, KDM1B, CALHM2, SPDYE10, SLC61A1, AP4E1, TMEM161B, PEX19
